SOX2-17515932
Mus musculus, Enrichr library ESCAPE

Study: PMID:17515932
Set type: gene sets from embryonic stem cell studies: binding targets, perturbation responses, interactions and screen hits
Resource: http://www.maayanlab.net/ESCAPE/

Up-regulated or higher (608):
1700016D02Rik, 1700024B05Rik, 1700026J14Rik, 1700042O10Rik, 1700091H14Rik, 1700097N02Rik, 1700128F08Rik, 1810012K08Rik, 2310043M15Rik, 2500002B13Rik, 2610008E11Rik, 2610042L04Rik, 2700046A07Rik, 4922502N22Rik, 4930405E02Rik, 4930406D14Rik, 4930412C18Rik, 4930428E07Rik, 4930431F12Rik, 4930432E11Rik, 4930503E14Rik, 4930503E24Rik, 4930510E17Rik, 4930519F09Rik, 4930529I22Rik,
4930563M21Rik, 4930568G15Rik, 4930572G02Rik, 5330417H12Rik, 5330431K02Rik, 5730510P18Rik, 8030451A03Rik, 9130227L01Rik, 9430085M18Rik, A2m, A630012P03Rik, A830073O21Rik, Aadac, Aadat, Abcb11, Abcd3, Ablim1, Accsl, Acot1, Acox3, Acsbg3, Ada, Adam23, Adamts15, Adamts8,
Adamtsl1, Adcy10, Adgrg2, Adgrg6, Adh7, Ahsg, AI504432, AI854517, Ak3, Akr1c18, Alg13, Alk, Ankrd6, Aoah, Apcdd1, Apol6, Aqp11, Arhgef2, Arhgef26, Arhgef28, Arhgef3, Arid5b, Ark2c, Armcx1, Armcx4,
Asns, Asxl3, Atp7b, AU042671, AW011956, AW554918, B4galnt4, B830012L14Rik, Bach2, Baz1a, Baz2a, Bbc3, BC032203, BC051070, Bcat1, Bcl2l15, Bdh2, Bnc2, Boll, Braf-rs1, Bzw2, C130024J02Rik, C77370, C79476, C81369,
C87161, Ca13, Cabs1, Cacybp, Carnmt1, Casp3, Catsper1, Ccdc134, Ccdc198, Ccl11, Cd109, Cd2, Cd209e, Cd24a, Cd34, Cdc37l1, Cdh2, Cdk6, Cdyl, Ceacam1, Celsr2, Cep85l, Cfap58, Cipc, Cldn10,
Cnnm1, Coro6, Cpne2, Cpsf4l, Crct1, Crtam, Crygf, Ctnnal1, Cttnbp2, Cyp11a1, Cyp19a1, Cyp26a1, Cyp2a4, D030045P18Rik, D12Ertd673e, D16Ertd472e, D1Ertd218e, D330037F02Rik, D630039A03Rik, D8Ertd67e, Dab1, Dact1, Dapp1, Dazl, Dbx2,
Dcx, Ddah2, Defa1, Defa13, Defa14, Defa16, Defa24, Defa6, Defa7, Defa9, Dgkh, Dgkk, Dhdh, Dhx40, Dip2c, Dlx1, Dmrtc2, Dnah12, Dnah8, Dnajc6, Dner, Dock5, Dpp4, Dppa4, Dppa5a,
Dpysl3, Dtx4, Dusp26, Dusp6, Ebf1, Eci3, Edn2, Eef2k, Egr1, Ei24, Elavl4, Emx1, En1, En2, Enox1, Enpp3, Epha7, Eprn, Etohd1, Etv6, Ext1, F2rl1, Fabp1, Fam171b, Far1,
Fblim1, Fbn2, Fbxo32, Fetub, Fezf1, Fgb, Fgf10, Fgg, Fgl2, Fmn2, Fndc3c1, Foxd1, Frem3, Frmd3, Frmd5, Ftdc2, Fut9, Gabrb3, Gad1, Gadd45a, Gal3st4, Gbx2, Gfod1, Gk5, Glod5,
Glul, GM1181, Gm12680, GM1593, Gm38414, Gm839, Gna14, Golm2, Gpm6b, Gpx1, Gpx2, Gpx2-ps1, Gsc, Gsdma2, H2-T3, Hey2, Hhip, Hip1r, Hipk2, Hmces, Hs3st3b1, Hspa4, Ict1os, Id4, Ifna14,
Igf2bp2, Igk-V4, Igsf10, Il18rap, Ildr2, Irx1, Isl2, Itga9, Itm2a, Jag1, Jak2, Jakmip2, Jam2, Kctd12b, Khdrbs3, Kit, Klf2, Klf4, Klhl21, Klrb1a, Kpna7, Krt39, Krt80, Lamc1, Lap3,
Lck, Lclat1, Lef1, Lgr4, Lhx5, Lifr, Lim2, Liph, Lix1, Lmo7, Lmod1, Lnpep, Lonrf1, Lpar4, Lpar6, Lratd1, Lrig3, Lrrc55, Lrrk2, Lrrn1, Lrrtm2, Ly6g6d, Ly6g6e, Ly75, Fez1,
Manba, Map7d2, Map7d3, Mbd5, Mcam, Mcf2, Meg3, Mid1ip1, Mir17hg, Mirg, Mllt3, Morc1, Morn5, Mospd4, Mpdz, Pfn2, Mpped1, Mrps18b, Msc, Mtus1, Muc1, Mup8, Mybpc2, Mycl, Myef2,
Myo10, Myo3a, Myrfl, Napsa, Nav3, Ndrg4, Nebl, Necab1, Nedd9, Nefh, Nefl, Nefm, Neurod1, Neurod4, Nf2, Nfib, Ninl, Nkd2, Nkx2-3, Nkx2-4, Nkx6-2, Nlrc4, Nlrp4b, Nmur2, Noct,
Nod1, Nova1, Npy, Nr0b1, Nr5a2, Nrep, Nrp2, Nt5e, Ntn1, Ntrk2, Nxf3, Nxph1, Obi1, Ocln, ODZ3, Or4f53, Or8b1c, Otx2, Pakap, Pank1, Papolg, Paqr8, Parp14, Pax6, Pcdh17,
Pcdh19, Pcmt1, Pcolce2, Pcyt1b, Pdha1, Pdk1, Pdzd4, Pdzrn3, Pdzrn4, Peg12, Pepf, Pex3, Phaf1, Phf21b, Phf6, Phlpp1, Pigp, Pip5k1a, Pla2g7, Pla2r1, Plaat3, Plcb1, Plp1, Plppr1, Pls1,
Pls3, Plscr1, Plscr2, Pnliprp1, Ppic, Ppil4, Ppm1e, Ppp2r2d, Ppp4r2, Prag1, Prdm5, Prelid2, Prickle1, Prkg2, Prl7d1, Prmt8, Prol1, Prps1, Prr15, Prr18, Prr27, Prxl2a, Ptger2, Ptger4, Ptgs2,
Qser1, Rab18, Rab30, Rab3gap1, Rasal3, Rbfa, Rbm11, Rcn1, Rcbtb1, Rerg, Rex2, Rgs2, Ric8b, Rigi, Rnase12, Rnd1, Rnf180, Rnf24, Robo1, Robo2, Rprm, Rragd, Rspo1, Runx1t1, S1pr1,
Sack1b, Sall2, Sap30, Sbk1, Scarb2, Scgb3a1, Sdc2, Tdh, Sec11c, Sec24a, Selenoh, Selenop, Sema3e, Sema6a, Sema7a, Septin11, Septin3, Serpina1d, Serpinb1a, Serpinb1b, Serpinb8, Sfrp2, Sftpd, Sgcz, Sgk3,
Sh2d4b, Sh3gl2, Sh3pxd2b, SI, Siah3, Sir2l1, Sirpb1a, Slc27a2, Slc35f1, Slc39a14, Slc45a2, Slc5a1, Slc6a14, Slc6a15, Slc7a3, Slit2, Slit3, Slx4ip, Sms, Smyd1, Sox11, Sox13, Sox21, Sox6, Spats2l,
Speer3, Speer6-ps1, Spem2, Spink1, Spred1, Spry4, Spta1, Sptlc1, Sptlc3, St6gal1, St8sia5, Stard13, Stard8, Stat4, Stc2, Suv39h1, Svet1, Svil, Tacr3, Tagln3, Tbx2, Tdo2, Tdrd3, Tek, Tent5d,
Teshl, Tet2, Tex50, Tfpi, Tgtp1, Thbd, Thbs1, Tiam2, Timp4, Tktl1, Tle1, Tlnrd1, Tmem109, Tmem216, Tmem229a, Tmem255a, Tmem33, Tmem47, Tmem50b, Tmem51, Tmod2, Tmprss5, Tmsb4x, Tnfrsf19, Tnfsf11,
Tns3, Tpbgl, Traf6, Trf, Trh, Trim2, Trim36, Tro, Trpc6, Tsga10, Tsga13, Tsnax, Tsx, Tyw3, Uba2, Ubqln2, Uchl1, Uck2, Ugt8a, Ulk1, Unc79, Upb1, Ushbp1, Usp28, Usp38,
Usp42, Usp49, Vax1, Vcan, Vegfc, Vim, Vps35l, Vstm2a, Vwf, Wif1, Wnt5a, Yes1, Ypel2, Zbtb33, Zbtb41, Zdbf2, Zdhhc13, Zdhhc9, Zfp2, Zfp292, Zfp296, Zfp36l1, Zfp422, Zfp521, Zfp59,
Zfp608, Zfp800, Zfp819, Zic1, Zmat4, Zscan20, Zscan4c, Zswim6

Down-regulated or lower (593):
Klhdc7a Parp12 Plac8 Abcg1 Prr15l Clmp Eomes 1110007E10Rik Wnt8a Bcar3 Nudt16 Fhip1a Psme2b Dixdc1 Arhgef39 Bmp8a Tmem37 Atp1b2 Spink12 Plcxd3 Tmem191 Gngt2 Calcoco2 AU018740 A4galt
Slc1a5 Setd7 Sort1 Cthrc1 Lefty1 Scarf1 Gprc5b Radil Efhb Cyp2s1 Wnt10a H2-DMb1 Glis2 Col18a1 Eva1b S100a6 Chst12 Kctd15 A430108G06Rik Fam131a Slc9a1 Apobec2 B430203I24Rik Fcgrt D2Ertd93e
A730021G18Rik Ccdc68 Grb7 Ulbp1 Mmel1 Pfkm Ptprs Apoe Aurkc Il12a Pecam1 Slc51a Cbfa2t3 Uckl1 Gabarapl2 Fth1 Tekt2 Ifng Tmco4 Rnf43 Abhd14b Letmd1 Id2 D430019H16Rik Lama5
Capsl Ifi35 Proser2 Tep1 Apoc2 Fbxo17 Slco5a1 Rp2 Ccdc80 Gmfg Rap1gap Wdr86 Mt1 Ckmt1 Pacsin1 Slc16a9 Wdr20 Asb16 Gpsm3 Phyhd1 Cgn Ube2s Npm2 Slc30a6 Pbld2
Niban1 Adgrd1 A930024E05Rik Fam111a Hpn Ano9 Zscan5b Gbp2b Csmd2 Six4 Unc5cl Farp1 AI413194 Gap43 Ctdspl Nphp4 Slc7a9 Rgcc Rnf157 Gm2a Dkk1 Unc5b Poglut3 Tspan1 Heatr5b
4930579K19Rik Lmntd2 Slc44a2 Myo1g Qprt Gcm2 Pitx2 Sfi1 Med13l Sly Spin2d Pisd-ps3 Camk1 2010315B03Rik Ltbr Arhgap45 Vill Klra2 Atp1a3 Tspo Zfp827 Dock8 Sh3tc1 Baiap2l1 Cdc42ep5
Pltp Adgrg1 Igdcc4 Tmem106c Dll4 Lrrc27 Gramd1a Evpl Snhg11 C230098O21Rik 4930449I24Rik Aox3 Nodal Plpp3 Smyd2 Catsper2 Tesc Id1 Tmem145 Brdt Igh-V Zfp553 Acaa2 Inpp5j Miso1
Slfn4 Crxos BC066135 Pgbd5 Cmbl Cdhr1 Erap1 Aloxe3 Pold4 Qki Pcnx2 Herc1 Dnaaf4 Tmem63a St3gal3 Sdr42e1 Erbb3 Efemp1 Neb C330013J06Rik Cfap144 Hrc Nphp3 Vmn2r-ps57 Tmem62
Akr1c14 1700016J18Rik Slc6a8 B230206L02Rik Abcd4 Or5ak25 Fam13c Skor1 Pdlim3 Olfm1 Dagla Misp3 Six1 Colec12 Creg1 Gadd45b Stat6 BC021614 Crybg2 A530083I20Rik Tmem14a Kcnc1 Mettl27 Pcolce Zdhhc1
Trim47 Myh14 Plat As3mt Abr Slc16a12 Aqp3 Ptges Wfdc2 Bhlhe40 Matcap2 Zfpm1 Kdf1 Calml4 Snai1 Msln Col5a3 Traf3ip2 5930430L01Rik Gsdmd Snord116 Psme1 Alox5ap Clcn5 Mgarp
Cbr3 Nudt13 Icam1 Tmem268 Mapkbp1 Lrrc8b Kndc1 Itpripl2 Mycbpap Cdkn2b Bbx Pnck Rd3 Myl10 Fbxo36 Tmco6 Zfand4 Shisa7 Qpct Fgd5 Txnip Trgj2 Il15 Nhsl3 Ell3
Trerf1 Neurl1a Parp4 Crb2 Mdfic Dnah10 Tmem231 Ctdsp2 Lrrc2 Ggt1 Ctsl 2210016H18Rik Abi3 Skil Plcb3 Rps6kl1 Rgs5 Inka1 Mbnl2 Tns2 Flacc1 Arl4c Myzap Apobr 4930556M19Rik
4930488N24Rik Thrsp Spns3 Ppp1r26 Igsf9 Neat1 Ppp1r3b Fgf5 Bcl9l Angpt2 Slc39a4 Ass1 Cpne5 Map2k6 Ccn6 Ngf Abca7 Cables1 Dmrt1 Mgat3 Hck Ucma Cd274 Zfp420 Ahnak2
H2-T22 Lefty2 Fry Plcd3 BC016495 Lzts2 Vwa5a Tgfbi Mir124a-1hg Ephb2 Nostrin AI646023 Slc22a20 Rasl10a Cfap161 Slc28a3 Trim54 Grik1 AY036118 Whamm Pdgfrb Gli2 Akr1b10 Batf Tnnt1
Prkra Gmpr Psme2 Fam3d C1qtnf9 Tanc2 Ngly1 Sorcs1 Adss1 Tmem54 Sfxn5 Rnf207 Dhrs7 Emc9 Tspan32 Ms4a6d Dok4 Mylip Abl1 Jun Slc68a1 Cspg5 Tff3 Sh2d4a Stra8
Odad4 Dapk2 Psmb8 Phgdh Mrnip Sh2d1b1 Lrch4 Lmo2 Usp3 Aurkaip1 Kansl1l Rflna Peds1 Pglyrp1 Kank4 Trim34a Ciz1 Card11 Slc7a8 Gata3 Ppil6 Lpin3 Zfp696 Tnnt3 Mex3b
4930534H18Rik Hivep2 Chst1 Naaa Prrt2 Pde8a Rln3 Camk1d Padi2 Clec11a Sh3tc2 GM1387 Mmp23 Fam161a Apoc1 Gsta3 Ca5a Cubn Whrn Cxxc5 Nol4l Slc38a3 Cln6 9330159N05Rik Tmem45b
Nbeal1 Slc26a11 Gse1 Khdc3 Aifm2 Cd28 Lxn Rasgrp4 Ptgir Calr4 3830408C21Rik Ulk4 Ccdc160 AI661453 Sertad4 Frs2 Foxa2 1110002J07Rik Tcirg1 Cited2 Rhd Rtn4rl1 Sgip1 Hmgn5 Gm5095
Dep1 Ckmt2 Pdgfra Arhgef15 Bcl2l14 Cited4 Bdkrb2 Irf1 Klf10 Tob1 Srgn Emilin1 Cpeb1 Slamf9 Irgm1 Irgm2 Mgst2 Fam107b A630001G21Rik Zbtb7b Ccdc138 Cox7a1 Ryr3 Tnni3 Lamb1
Slc50a1 Pcmtd2 Cep57l1 Il23a Cstb Il11ra1 Kif13b Npl Flnc Impg2 Fam89a Akap7 Rab11fip4 Gas6 Emp3 Lrrc3 Ctr9 Lgals7 Ppp2r3a Rin1 Unc93b1 Ddit4 Rhox3a Mok Sparcl1
Smoc2 Asap3 Enam Lama2 Ndufaf7 Pdk4 Slamf7 Arhgef19 Arhgap18 Zar1 Meox1 Cyp39a1 Gpx7 Rnf213 Esrp2 Fkbp7 Stxbp4 Cpt1a Tap1 Septin4 Pomk Bmp7 Nid2 Cacnb3 Vrtn
Gdpd2 Ndufv3 D630003M21Rik Smarcd3 Sh3bp1 Gm13271 Map4k1 Nrxn2 Cyp7b1 Carmil1 Prickle3 Psmb10 Il17rc Phyh Cxcl10 Gpx4 Tha1 Zmiz1 Wdfy4 Ttc39a Arhgap8 Capn5 Defb3 Dennd1b Acot12
Cx3cl1 Tjp3 G0s2 Tapbpl Ffar2 Cd79b Trmt2b Pou6f1 Grk3 Crip1 Acsl3 Foxr1 Dag1 Gbp2 Pwwp2b Pgpep1l Garin5a Pck2 1700013H16Rik Jund Lgals1 Espn Irag1 Spata31d1a Lhfpl5
Emp2 Flrt3 Col2a1 Prlr Nrros Asb4 Rab3b Atp6v0d2 Gast Hes6 Poln Drc3 Phf19 Slc11a1 Grik4 Arhgap42 Slc26a10 Arrb1
